# Malignant neoplasm of tail of pancreas

Organism: Homo sapiens
Source: DisGeNET, all sources
Class: Neoplastic Process

Score 0.1 to 0.3 (11):
- APOE (apolipoprotein E)
- CCKAR (cholecystokinin A receptor)
- CCKBR (cholecystokinin B receptor)
- CDK4 (cyclin dependent kinase 4)
- E2F1 (E2F transcription factor 1)
- EZH2 (enhancer of zeste 2 polycomb repressive complex 2 subunit)
- FLT3LG (fms related receptor tyrosine kinase 3 ligand)
- MTOR (mechanistic target of rapamycin kinase)
- MET (MET proto-oncogene, receptor tyrosine kinase)
- RAD51 (RAD51 recombinase)
- TGFA (transforming growth factor alpha)

UMLS: C0153460
